KLF13 (KLF transcription factor 13)
Homo sapiens, GTRD 20.06

Method: at least one ChIP-seq meta-cluster of the factor in the promoter, -1000 to +100 bp from the transcription start site

Bound genes (2380):
AACS, AAGAB, AATBC, ABCC10, ABCC4, ABCF1, ABCF2, ABHD11, ABHD13, ABHD14B, ABHD18, ABHD4, ABITRAM, ABLIM3, ABT1, AC004771.4, AC004908.2, AC005256.1, AC005332.1, AC005342.1, AC005614.1, AC007663.3, AC007881.3, AC008406.3, AC008764.6,
AC010271.2, AC010327.5, AC010761.2, AC011445.2, AC011481.1, AC020910.5, AC022146.2, AC022364.1, AC022509.3, AC023347.1, AC025048.1, AC025262.1, AC027307.1, AC034102.6, AC063976.1, AC073263.2, AC080013.5, AC084018.1, AC092944.1, AC093503.1, AC093904.1, AC098850.2, AC099508.1, AC100835.1, AC103724.3,
AC106028.2, AC112220.2, AC113398.2, AC114271.1, AC116021.1, AC117394.2, AC134043.2, AC139530.1, AC145285.3, AC243585.2, AC245014.1, AC254633.1, ACADS, ACAP3, ACAT1, ACBD7, ACOT7, ACOX1, ACSF3, ACY1, ADAM15, ADAMTS10, ADAMTS14, ADAMTSL5, ADAT2,
ADAT3, ADCK5, ADK, ADNP, ADNP2, AF106564.1, AF129075.2, AF129408.1, AGK, AGK-DT, AGO1, AGO2, AGO3, AGRN, AHCYL1, AIDA, AIMP2, AJUBA, AKAP12, AKAP8, AKT1S1, AKT3, AL020996.1, AL023803.3, AL023806.1,
AL031665.2, AL031848.2, AL033528.2, AL080276.2, AL109614.1, AL121759.2, AL138831.2, AL138995.1, AL161785.3, AL353803.4, AL356488.2, AL356859.1, AL360012.1, AL513320.1, AL645608.1, AL662884.1, AL663074.1, AL691403.2, AL732314.6, ALAD, ALAS1, ALDH18A1, ALG9, ALKBH3, ALYREF,
AMOTL1, AMPD2, AMZ2, AMZ2P1, ANAPC11, ANAPC16, ANAPC5, ANGEL1, ANKRA2, ANKRD10, ANKRD12, ANKRD16, ANKRD24, ANKRD28, ANKRD31, ANKRD34A, ANKRD36C, ANKRD37, ANKRD40, ANKRD46, ANKRD9, ANKS1A, ANKS3, ANLN, AP000547.3,
AP001062.2, AP001160.2, AP001412.1, AP001432.1, AP002433.1, AP3D1, AP3M2, AP4M1, AP5M1, APC2, APH1A, APLP2, APOC1, APRT, ARHGAP1, ARHGAP33, ARHGAP40, ARHGAP45, ARHGEF10, ARHGEF18, ARID1A, ARID1B, ARID2, ARL4A, ARL6IP4,
ARPC4, ARPC4-TTLL3, ARPC5L, ARRB1, ARRDC2, ARRDC3, ARV1, ASAH1, ASAP2, ASB1, ASCC1, ASL, ASNS, ASPH, ASPSCR1, ATAD1, ATAD2, ATAD2B, ATAD3A, ATAD3B, ATF5, ATG101, ATG3, ATG7, ATIC,
ATL3, ATN1, ATP13A4, ATP4A, ATP5MC2, ATP5MFP1, ATP5MJ, ATP5PB, ATP6V0D1, ATP6V0D1-DT, ATP8B2, ATPAF2, ATRN, ATXN1L, ATXN2, ATXN2L, AUNIP, AURKAIP1, AVPI1, AXIN1, B3GALNT2, B3GAT3, B4GAT1, B4GAT1-DT, B9D1,
BABAM2, BACH2, BAG5, BAIAP2, BANF1, BAZ2A, BCAT2, BCKDK, BCL7C, BCL9, BDNF-AS, BET1, BEX4, BFSP1, BICDL1, BLCAP, BLOC1S1, BLOC1S2, BLOC1S6, BMF, BMP1, BOD1, BORCS8, BPHL, BPNT1,
BPTF, BRAT1, BRD9, BROX, BRPF1, BRWD1, BSDC1, BTBD10, BTBD19, BTBD8, BTBD9, BTD, BTF3L4, BTRC, BUB1B, BX323046.1, BYSL, C10orf143, C11orf24, C11orf68, C12orf76, C15orf61, C16orf46, C17orf75, C1orf159,
C1orf220, C1orf35, C1QL1, C1QL4, C21orf58, C2CD5, C6orf120, C6orf52, C8G, C8orf44, C8orf82, C9orf163, C9orf43, CA5B, CA5BP1, CAB39, CACFD1, CACNA2D4, CACNB3, CACNG8, CACUL1, CALCOCO1, CALM2, CALM3, CALR,
CAMKK1, CAMSAP1, CAMTA1, CAPN10, CAPN15, CARD8-AS1, CARHSP1, CARHSP1-DT, CARS2, CASC11, CASC3, CASKIN2, CASP3, CASP6, CASTOR1, CATSPERG, CBLB, CBX3, CBX4, CCAR2, CCDC106, CCDC107, CCDC127, CCDC136, CCDC137,
CCDC163, CCDC174, CCDC47, CCDC7, CCDC71, CCDC82, CCDC91, CCDC97, CCL26, CCNB1, CCND3, CCNF, CCNG2, CCNI, CCNL1, CCNT1, CCNT2, CCPG1, CD46, CD46P1, CD82, CDAN1, CDC14B, CDC25A, CDC27,
CDC40, CDC42SE1, CDCA2, CDCA3, CDCA5, CDH13-AS2, CDHR1, CDK1, CDK11B, CDK4, CDK5RAP3, CDK7, CDKL3, CDKN1C, CEACAM7, CECR2, CELF1, CELF3, CENPA, CENPF, CENPH, CENPN, CENPQ, CENPS, CENPS-CORT,
CENPT, CEP95, CERCAM, CES2, CFAP20, CFAP298, CFAP298-TCP10L, CFAP410, CFAP52, CFAP69, CFL1P1, CGB7, CHAC1, CHCHD4, CHCHD6, CHCT1, CHERP, CHGB, CHID1, CHIT1, CHKA, CHMP1A, CHMP4B, CHPF, CIAO2B,
CIAO3, CIB2, CIC, CIMIP5, CIPC, CIRBP, CISH, CITED2, CIZ1, CKAP2L, CKB, CKLF, CKS1B, CLASRP, CLCNKB, CLDN23, CLDN6, CLIC4, CLK3, CLNS1A, CLPB, CLPTM1, CLPX, CLTB, CLU,
CMTR1, CNNM3, CNOT4, CNOT6, CNOT7, CNP, CNPY4, COA8, COG3, COL13A1, COL1A1, COMMD2, COMMD6, COPG2, COPS5, COPS6, COPS7B, CORO1C, COX10, COX10-DT, COX20, COX7C, CPAMD8, CPEB4, CPLANE2,
CPSF3, CPSF7, CPT1C, CR1L, CRACR2B, CREB3L1, CREBL2, CREBRF, CRIP2, CRLF1, CRTC1, CRYBG1, CSGALNACT2, CSGALNACT2-DT, CSK, CSNK1D, CSNK1G2, CSPP1, CSTB, CTBP2, CTNNB1, CTNS, CTR9, CTSA, CTU2,
CUL4A, CUL7, CYB5R4, CYBC1, CYLD, CYP2E1, CYP4V2, CYP51A1, CYP51A1-AS1, DAB1, DACT3, DACT3-AS1, DAZAP1, DBF4, DCAF13, DCAKD, DCK, DCP1A, DCP1B, DCP2, DCPH1, DCUN1D5, DDAH2, DDIT4, DDX31,
DDX5, DDX50, DDX54, DDX55, DEDD2, DENND1B, DENND4A, DENR, DEPDC4, DFFA, DGCR6L, DGCR8, DGKA, DGLUCY, DHCR7, DHCR7-DT, DHDDS, DHRS1, DHRS13, DHX34, DHX35, DHX40, DIAPH1, DIMT1, DIP2A,
DIP2B, DKKL1, DLG3, DMAP1, DMXL1, DNAAF3, DNAAF8, DNAJB1, DNAJB14, DNAJC1, DNAJC11, DNAJC13, DNAJC2, DNAJC5, DNAJC7, DNM1, DOCK11, DPH1, DPP3, DPP8, DPP9, DPY19L2P3, DPY19L4, DPYSL2, DRAP1,
DRC8, DST, DSTN, DTD1, DTWD1, DUSP23, DUSP5, DUT, DYNC1I2, DYNC2H1, DYNC2I2, DYNLT1, DYNLT4, DYRK1B, E2F3, E2F6, EAF1, EARS2, EBNA1BP2, ECH1, ECHDC1, EDC3, EDC4, EEF1A1, EEF1A1P23,
EEF1D, EEF1G, EEF2K, EEF2KMT, EEFSEC, EFCAB11, EFCAB13, EFCAB14, EFCAB7, EFHB, EFL1, EFNA3, EFNB3, EFR3A, EGLN2, EGR1, EGR2, EIF1AD, EIF2D, EIF4A2, EIF4A3, EIF6, ELF2, ELK1, ELMOD2,
ELOA, ELOA-AS1, ELOVL4, ELP1, ELP6, EMC9, EML2, EMX2, EMX2OS, ENO3, ENPP3, ENSG00000064489, ENSG00000105793, ENSG00000105889, ENSG00000111671, ENSG00000115239, ENSG00000124224, ENSG00000124593, ENSG00000141858, ENSG00000142539, ENSG00000148362, ENSG00000158169, ENSG00000163156, ENSG00000166272, ENSG00000169084,
ENSG00000176700, ENSG00000181135, ENSG00000184220, ENSG00000186448, ENSG00000196605, ENSG00000198106, ENSG00000204055, ENSG00000204060, ENSG00000213888, ENSG00000215067, ENSG00000215154, ENSG00000215237, ENSG00000215790, ENSG00000217801, ENSG00000218027, ENSG00000219329, ENSG00000223508, ENSG00000224032, ENSG00000224043, ENSG00000224505, ENSG00000224647, ENSG00000225138, ENSG00000225264, ENSG00000225880, ENSG00000227540,
ENSG00000228323, ENSG00000228393, ENSG00000228709, ENSG00000228801, ENSG00000231154, ENSG00000231188, ENSG00000231441, ENSG00000232022, ENSG00000233509, ENSG00000233806, ENSG00000234062, ENSG00000234233, ENSG00000234261, ENSG00000234509, ENSG00000235042, ENSG00000235079, ENSG00000235214, ENSG00000235790, ENSG00000236200, ENSG00000236677, ENSG00000237436, ENSG00000238058, ENSG00000238166, ENSG00000244036, ENSG00000244619,
ENSG00000245059, ENSG00000245281, ENSG00000245322, ENSG00000245958, ENSG00000246250, ENSG00000246560, ENSG00000249494, ENSG00000250264, ENSG00000250900, ENSG00000251161, ENSG00000252211, ENSG00000252839, ENSG00000253695, ENSG00000253917, ENSG00000254732, ENSG00000255054, ENSG00000255073, ENSG00000255234, ENSG00000255236, ENSG00000255517, ENSG00000255568, ENSG00000256030, ENSG00000256073, ENSG00000256500, ENSG00000256591,
ENSG00000256632, ENSG00000257135, ENSG00000257488, ENSG00000258017, ENSG00000258072, ENSG00000258101, ENSG00000258311, ENSG00000258457, ENSG00000258704, ENSG00000258957, ENSG00000259053, ENSG00000259132, ENSG00000259164, ENSG00000259424, ENSG00000259522, ENSG00000259788, ENSG00000259899, ENSG00000259943, ENSG00000260352, ENSG00000260735, ENSG00000260742, ENSG00000260774, ENSG00000260782, ENSG00000261067, ENSG00000261071,
ENSG00000261304, ENSG00000261348, ENSG00000261431, ENSG00000261514, ENSG00000261595, ENSG00000261884, ENSG00000262304, ENSG00000262660, ENSG00000263212, ENSG00000263293, ENSG00000264187, ENSG00000267001, ENSG00000267140, ENSG00000267314, ENSG00000267598, ENSG00000267750, ENSG00000267852, ENSG00000268061, ENSG00000268230, ENSG00000269476, ENSG00000269749, ENSG00000269961, ENSG00000270024, ENSG00000271040, ENSG00000271099,
ENSG00000271200, ENSG00000271220, ENSG00000271741, ENSG00000271849, ENSG00000272172, ENSG00000272269, ENSG00000272277, ENSG00000272438, ENSG00000272523, ENSG00000272645, ENSG00000272657, ENSG00000272752, ENSG00000272916, ENSG00000272931, ENSG00000273155, ENSG00000273269, ENSG00000273345, ENSG00000273734, ENSG00000274259, ENSG00000274430, ENSG00000274605, ENSG00000274760, ENSG00000275674, ENSG00000276302, ENSG00000276784,
ENSG00000276991, ENSG00000277142, ENSG00000277830, ENSG00000278050, ENSG00000278144, ENSG00000279227, ENSG00000279259, ENSG00000279601, ENSG00000279799, ENSG00000279901, ENSG00000280187, ENSG00000280194, ENSG00000280303, ENSG00000280331, ENSG00000280440, ENSG00000280778, ENSG00000283189, ENTPD1-AS1, EPB41L4B, EPM2A-DT, EPS8L2, ERBIN, ERCC5, ERGIC1, ERGIC3,
ERI1, ERLEC1, ERLIN1, ERLIN2, ERO1B, ERP44, ESS2, ESYT1, ESYT2, ETV2, ETV3, EVI5, EVI5L, EXD2, EXD3, EXOC3L2, EXOC5, EXOSC3, EXOSC7, EXPH5, EYA3, EZH2, FABP5P3, FADS3, FAHD1,
FAM131A, FAM131B-AS2, FAM133B, FAM185A, FAM199X, FAM217B, FAM227B, FAM3C, FAM86EP, FAM86HP, FANCG, FASN, FAUP4, FBH1, FBXL12, FBXL19, FBXL19-AS1, FBXL20, FBXL6, FBXL8, FBXO22, FBXO30, FBXO31, FBXO33, FBXO45,
FBXO5, FBXW5, FBXW8, FCHSD2, FGD5-AS1, FGD6, FHAD1, FKBP4, FKBP7, FLCN, FLJ33534, FLJ38576, FLNA, FMNL3, FNTA, FO704657.1, FOS, FOSB, FOSL1, FOXL1, FOXN4, FOXP2, FRA10AC1, FRMD5, FRS3,
FZD1, FZD2, FZD9, FZR1, G0S2, G3BP2, G6PD, GABARAP, GABARAPL2, GADD45B, GALC, GALNT11, GANC, GAS5, GATA6, GATA6-AS1, GBA1, GBA1LP, GCC1, GCN1, GET4, GFI1B, GFOD1, GFPT1, GGA1,
GGA2, GGCX, GGNBP2, GID4, GIPR, GLDC, GLOD4, GLT8D2, GLYCTK, GMCL1, GNAT2, GNB1, GNB1-DT, GNB1L, GNE, GNG4, GNL1, GNPTG, GNS, GOLGA2, GOLGA3, GOLIM4, GOLM2, GORAB-AS1, GPBP1L1,
GPN2, GPRC5C, GPX4, GRIN1, GRK6, GRPEL2, GSK3A, GSPT1, GSTCD, GSTM3, GTF2A1, GTF2A1-AS1, GTF2F2, GTF2H1, GTF2H4, GTF2IP12, GTF2IRD1P1, GTF3C4, GUSBP1, GVQW3, H2BC5, H2BC6, H4C4, H6PD, HACE1,
HACL1, HACL2, HAGH, HAUS8, HAX1, HCFC2, HCG27, HCN3, HDAC1, HDAC4, HDAC4-AS1, HEATR1, HEATR5A, HEATR5A-DT, HECA, HECTD4, HELB, HEMK1, HERC3, HES4, HEXIM1, HEXIM2, HEY2, HEY2-AS1, HIBCH,
HIPK1, HIPK1-AS1, HIRA, HIST1H3B, HIVEP1, HIVEP3, HLTF, HLTF-AS1, HMG20B, HMGA1, HMGB1, HMGCL, HMGN2, HMX3, HNRNPA2B1, HNRNPD, HNRNPF, HNRNPH1, HNRNPK, HNRNPL, HNRNPLL, HNRNPR, HNRNPU, HNRNPUL1, HOOK3,
HPCA, HPS3, HPS4, HPS5, HSBP1, HSD11B1-AS1, HSD17B6, HSD17B8, HSF2BP, HSP90B1, HSPA1A, HSPA5-DT, HSPA9, HSPB1, HSPBP1, HSPD1, HSPE1, HSPE1-MOB4, HTR5A, HTT, HTT-AS, HUS1, HYAL2, HYAL3, HYCC2,
IBA57, IBA57-DT, ICE2, IDH3A, IER2, IER3, IFRD2, IFT38, IFT52, IGSF9, IKBKB-DT, IKBKG, IL13RA1, IL4I1, ILF3, ILF3-DT, ILK, IMPACT, ING1, ING2, ING2-DT, INKA2, INO80B, INO80B-WBP1, INO80C,
INPP5K, INPPL1, INTS12, INTS14, INVS, IPO11, IPO4, IQCH, IQCH-AS1, IQGAP2, IQGAP3, IRAG1-AS1, IRAK2, ISG15, ISLR2, ISOC1, IST1, ISYNA1, ITFG2-AS1, ITGA7, ITGB1, ITGB1-DT, ITGB1BP1, ITGB3BP, ITPKA,
ITPRID2, IZUMO4, JADE1, JADE2, JAGN1, JMJD4, JPX, JRKL, JSRP1, KANK2, KANSL3, KBTBD2, KBTBD4, KCNH1, KCNH2, KCNH4, KCNIP2, KCTD10, KCTD15, KCTD21, KCTD5, KCTD9, KDM1A, KDM3B, KDM6B,
KEAP1, KHDRBS1, KIAA0319L, KIAA1143, KIAA1191, KIAA2013, KIF15, KIF16B, KIF2A, KLC2, KLF13, KLF16, KLHL36, KLK13, KMT2A, KMT2B, KMT2C, KMT2E, KMT5B, KNSTRN, KNTC1, KPNA1, KPNA5, KPTN, KRAS,
KRT18, KRT8, KTN1-AS1, KYAT1, LAP3, LARS2, LASP1, LDAF1, LDHA, LEMD2, LENG8, LENG8-AS1, LENG9, LETM1, LHFPL5, LIG1, LIG3, LIG4, LIMA1, LIN7C, LINC00667, LINC00863, LINC00881, LINC00886, LINC00896,
LINC01128, LINC01271, LINC01664, LINC01703, LINC01732, LINC01770, LINC01775, LINC02352, LINC02356, LINC02684, LINC02709, LINC02762, LINC02985, LINC03021, LINC03146, LIPT1, LIX1L-AS1, LMBR1, LMBRD1, LMNA, LMNB1, LMNB1-DT, LNPK, LOC100996437, LOC101927793,
LOC101929566, LOC102723324, LOC105372480, LOC105373496, LOC105379327, LOC107984948, LOC124900275, LOC124900372, LOC124900375, LOC124902769, LOC124903031, LOC124903667, LOC124904522, LOC124904795, LOC124904890, LOC124906892, LOC127814295, LPXN, LRCH3, LRFN4, LRP2BP, LRP6, LRRC14, LRRC23, LRRC27,
LRRC32, LRRC37A3, LRRC41, LRRC45, LRRC71, LRRC8A, LRRC8B, LRRC8D, LRRFIP2, LSG1, LSM10, LSM11, LSM14B, LSM2, LSM7, LTA4H, LTK, LUC7L, LUC7L3, LURAP1, LYAR, LYPLA1, LYSMD1, LYSMD3, LZIC,
MAD2L2, MADCAM1, MAGED2, MAHAC, MAML3, MAN2A1, MAN2A2, MAP1A, MAP1LC3B, MAP2K1, MAP2K2, MAP2K5, MAP2K5-DT, MAP3K11, MAP3K6, MAP3K7, MAPK1IP1L, MAPK6, MAPK6-DT, MAPK7, MAPK8, MAPK8IP3, MAPKAPK3, MARCHF8, MARK2,
MAST1, MAT2A, MBD2, MBD6, MBOAT7, MBTD1, MCEE, MCF2L2, MCM7, MCMBP, MCOLN1, MCRIP2, MCRS1, MDM4, MEAK7, MECR, MED16, MED20, MED23, MEF2A, MEF2D, MEGF8, MEMO1, Metazoa_SRP, METRN,
METTL15, METTL26, METTL2A, METTL2B, METTL6, METTL9, MFSD1, MFSD11, MFSD12, MGAT1, MIATNB, MICU1, MIDN, MIER1, MIER2, MINK1, MIPEPP3, MIR153-1, MIR17HG, MIR3181, MIR3928, MIR4470, MIR4512, MIR4665, MIR4710,
MIR4757, MIR4766, MIR548AW, MIR5695, MIR7-3, MIR7-3HG, MKNK2, MKRN2, MLXIP, MMACHC, MMUT, MND1, MNT, MOB3A, MOB4, MON1A, MORC2, MORF4L2, MPHOSPH10, MPLKIP, MRM3, MRPL12, MRPL16, MRPL39, MRPL40,
MRPL55, MRPL57, MRPS10, MRPS16, MRPS34, MRPS6, MRTFA, MSH6, MST1, MSTO1, MTCH1, MTCL1, MTERF3, MTF2, MTFR1, MTFR1L, MTG1, MTHFD1L, MTHFS, MTIF3, MTMR12, MTRF1, MUC4, MUTYH, MXD3,
MXI1, MXRA8, MYADM, MYB, MYCBP2-AS1, MYDGF, MYH9, MYL6B, MYLIP, MYO19, MYO9B, MYORG, NAA35, NAA60, NAA80, NAE1, NAGK, NAP1L1, NAP1L4, NAPB, NAPEPLD, NAT9, NBPF1, NBPF11, NBPF12,
NBPF19, NCAM1, NCAM1-AS2, NCDN, NCOA1, NCOA3, NCOA7, NDRG1, NDST2, NDUFA10, NDUFA11, NDUFAF6, NDUFB3, NDUFS3, NDUFV1, NDUFV1-DT, NDUFV2, NDUFV2-AS1, NEAT1, NECAP2, NEK2, NEK8, NELFB, NELFCD, NEURL2,
NEURL3, NEURL4, NFIB, NFKBIB, NFS1, NGRN, NHLRC3, NIBAN3, NICN1, NIPA2, NIPSNAP1, NIT1, NKILA, NKTR, NLE1, NME1, NME1-NME2, NME6, NMNAT1, NMT1, NOC2LP1, NOL7, NOL9, NOLC1, NOP16,
NOP9, NOSIP, NOXA1, NPC1, NPHS1, NPLOC4, NPW, NR1D1, NR1D2, NR1H2, NR2C1, NR2C2, NR3C1, NRAS, NRBF2, NSD2, NSFL1C, NSL1, NSUN4, NT5C3A, NTAN1, NTAQ1, NTPCR, NUBP1, NUCKS1,
NUCLEOLIN, NUDT3, NUF2, NUMBL, NUP153, NUP160, NUP43, NUP54, NUP62, NUTM2A-AS1, NXF1, NXN, NYAP1, OAZ1, OBSL1, OCIAD1, ODAD1, ODC1, OGDHL, OPA1, OPLAH, ORAI1, OS9, OSBPL1A, OSGIN2,
OST4, PAFAH1B3, PAFAH2, PAK1IP1, PAK4, PAMR1, PANK3, PANX1, PARP1, PARP12, PATJ, PATZ1, PAWRP1, PBLD, PBX2, PCBD2, PCBP1, PCBP1-AS1, PCCA, PCDH9, PCGF5, PCID2, PCLAF, PCMTD1, PCNT,
PCNX3, PCOLCE, PCOLCE-AS1, PDCD1, PDCD2, PDCD6IP, PDCL3, PDE11A, PDE4C, PDE6D, PDF, PDIK1L, PDP2, PDPR, PDPR2P, PDS5B, PDXK, PDZD8, PEF1, PELI2, PELP1, PELP1-DT, PEMT, PER1, PER3,
PEX10, PEX12, PEX3, PFDN2, PFDN4, PFKFB3, PFKFB3-AS1, PFKFB4, PFN1, PGAM5, PGBD2, PGPEP1, PHETA1, PHF12, PHF13, PHF19, PHF20, PHKA2, PHRF1, PI4K2A, PI4KA, PIAS4, PICALM, PIERCE2, PIEZO1,
PIGM, PIGW, PIGZ, PIK3R1, PINK1, PINX1, PIP4K2B, PIP5KL1, PIPOX, PISD, PITX1, PLA2G15, PLCE1, PLCH2, PLD6, PLEC, PLEKHB2, PLEKHF2, PLEKHJ1, PLEKHM3, PLIN3, PLIN5, PLK3, PLLP, PMEPA1,
PMS2, PNKP, PNMT, POC1A, POGLUT3, POLA1, POLD1, POLD4, POLE, POLE3, POLR1E, POLR1G, POLR2I, POLR2M, POLR3B, POLR3E, POLR3GL, POR, POU2F2, PPARD, PPARG, PPAT, PPBPP2, PPEF1, PPFIA3,
PPFIBP1, PPIL4, PPIL6, PPM1D, PPM1F, PPM1J, PPP1R13L, PPP1R14B, PPP1R14B-AS1, PPP1R26-AS1, PPP1R35, PPP1R37, PPP1R3D, PPP2R3B, PPP4R3A, PPP5D1P, PPP6R1, PRAME, PRAME-AS, PRDX5, PRELID1, PRELID2, PRIM1, PRIMPOL, PRKAA1,
PRKAR1B, PRKAR1B-AS1, PRKCZ, PRMT1, PRMT2IP, PROSER1, PROSER2-AS1, PRPF40B, PRPF6, PRPSAP1, PRR3, PRRC1, PRRC2A, PRRG2, PSMB10, PSMB9, PSMC2, PSMD13, PSMF1, PSMG1, PSMG3, PSMG3-AS1, PTBP1, PTDSS1, PTDSS2,
PTGDS, PTGER3, PTGES2, PTGES2-DT, PTGES3L, PTGES3L-AARSD1, PTOV1, PTOV1-AS1, PTP4A2, PTPA, PTPN23, PTPN23-DT, PUF60, PUM2, PUSL1, PXMP2, PXN, PYM1, PYURF, QNG1, R3HDM2, R3HDM2-DT, RAB11A, RAB24, RAB4A,
RAB4A-AS1, RAB5A, RAB8A, RABEP2, RACGAP1, RAD23A, RAD51B, RAD54L, RAD9A, RAET1K, RAG1, RALBP1, RALGDS, RANBP1, RANBP9, RAP1GDS1, RAP2A, RAP2B, RAPGEF3, RASGRP4, RB1CC1, RBBP5, RBFOX2, RBKS, RBM28,
RBM34, RBM8A, RBSN, RCOR1, RCSD1, RELB, RELT, REST, REV1, REXO2, RFESD, RFXANK, RGL2, RGS5, RHBDF1, RHCG, RHEB, RHOBTB3, RIF1, RIN3, RITA1, RMC1, RMI1, RMND1, RNA5SP146,
RNA5SP155, RNA5SP283, RNASEK, RNASEK-C17orf49, RND2, RNF121, RNF123, RNF130, RNF141, RNF145, RNF166, RNF170, RNF185, RNF24, RNF34, RNF38, RNF6, RNH1, RNU11, RNU2-37P, RNU5B-1, RNU6-7, RNU6-9, RNU7-27P, RNVU1-4,
RO60, ROMO1, RORA-AS1, RPL13P5, RPL21P18, RPL22, RPL23, RPL23A, RPL35, RPL36, RPL5, RPL8, RPS15, RPS3A, RPS6KA5, RPS6KC1, RPS7, RPS8, RRN3, RRP1, RRP15, RRP1B, RRP8, RSRC2, RTEL1,
RTEL1-TNFRSF6B, RTL10, RTN4, RUNDC1, RUNDC3A, RUVBL1, RUVBL1-AS1, RWDD3, RWDD3-DT, RXYLT1, S100A14, S100A2, SAMD10, SAMD4B, SANBR, SAP30, SAP30-DT, SAR1A, SART1, SAXO2, SBF2, SBNO1, SBNO1-AS1, SCAF1, SCAF8,
SCAMP4, SCAP, SCAPER, SCARNA2, SCD, SCN4B, SCYL1, SCYL2, SDF2, SDHA, SDHAF2, SDHAF3, SEC11A, SEC11C, SEC13, SEC22C, SECISBP2L, SEH1L, SELENOH, SELENOS, SELENOW, SEMA4B, SEMA7A, SEPHS1, SEPTIN5,
SEPTIN6, SEPTIN7P13, SERBP1, SERTAD3, SERTAD3-AS1, SET, SETD4, SETD9, SETX, SF3A2, SF3A3, SFT2D2, SFT2D3, SFXN4, SGSM2, SH2B1, SH2D3A, SH2D5, SHPK, SIK2, SIN3B, SIPA1L3, SIRT2, SIRT3, SIRT6,
SIX5, SKA3, SKP1, SLAIN2, SLC10A7, SLC12A7, SLC12A9, SLC16A9, SLC24A1, SLC25A1, SLC25A20, SLC25A32, SLC25A39, SLC25A40, SLC25A6, SLC27A1, SLC28A2-AS1, SLC2A4, SLC33A2, SLC35A5, SLC35E2B, SLC35F2, SLC35F5, SLC35F6, SLC36A1,
SLC38A12, SLC39A11, SLC39A13, SLC39A3, SLC39A7, SLC41A2, SLC44A1, SLC48A1, SLC4A2, SLC4A7, SLC52A2, SLC5A3, SLC66A3, SLC67A2, SLC71A1, SLC71A2, SLC71A3P, SLC8A2, SLC9A1, SLC9A3-OT1, SMARCA4, SMARCAL1, SMDT1, SMG1, SMG1P3,
SMG7, SMG7-AS1, SMIM1, SMIM10L2B, SMIM14, SMIM14-DT, SMIM30, SMPD1, SMPD2, SMS, SMYD5, SNAP29, SNAP47, SNAPC5, SNHG11, SNHG26, SNHG7, SNORA13, SNORA21, SNORA80D, SNORD12C, SNORD42B, SNORD46, SNORD55, SNRNP200,
SNRPA1, SNRPA1-DT, SNX27, SNX30, SNX30-DT, SOAT1, SOCS1, SOCS2, SOCS2-AS1, SOCS3, SOCS3-DT, SOD1, SOD2, SORBS1, SOS1, SOWAHA, SPAG7, SPAST, SPATA33, SPCS3, SPECC1, SPG21, SPNS1, SPOCD1, SPOUT1,
SPPL2A, SPPL2B, SPPL3, SPRED1, SPRYD4, SPTBN4, SPTLC1, SPTLC2, SQLE, SQLE-DT, SRCAP, SRP54, SRP9, SRRD, SRSF10, SRSF2, SS18, SS18L2, ST20, ST20-MTHFS, ST3GAL2, ST3GAL3, STAG3L5P, STAM2, STAT1,
STAT3, STEAP1, STK10, STK32C, STKLD1, STMN1, STMN3, STMP1, STOM, STOML1, STT3B, STUB1, STUB1-DT, STX16, STX16-NPEPL1, STX18, STX18-AS1, STX2, STX4, STX8, SUDS3, SUGCT, SUGP2, SUMO3, SUPT6H,
SURF4, SURF6, SWI5, SYCE2, SYCP2L, SYNRG, SYP, SYPL1, SYT7, SYTL3, TAB2, TADA1, TADA3, TAF5L, TAF6, TAF6L, TAF8, TAP1, TAP2, TAS1R1, TASOR, TATDN3, TBC1D13, TBC1D14, TBC1D17,
TBC1D2, TBC1D2B, TBCB, TBCD, TBK1, TBL1X, TBX18, TBX6, TCEA2, TCF12, TCF3, TCF4, TCTN1, TDP1, TEAD1, TELO2, TEN1, TEN1-CDK3, TENT4B, TENT5C, TENT5C-DT, TERF2, TES, TESK1, TESMIN,
TFAP4, TFEB, TFRC, TGS1, THAP1, THAP12, THRAP3, TIGD2, TIGD5, TIMELESS, TIMM22, TIMM50, TIPARP, TIPIN, TIPRL, TJP3, TK2, TKFC, TLCD1, TLCD4, TLCD4-RWDD3, TLR5, TM2D3, TMBIM6, TMC5-AS1,
TMED10, TMEM102, TMEM121B, TMEM125, TMEM131, TMEM134, TMEM150A, TMEM181, TMEM182, TMEM191A, TMEM198, TMEM201, TMEM219, TMEM222, TMEM242, TMEM245, TMEM25, TMEM250, TMEM41A, TMEM43, TMEM44, TMEM52, TMEM68, TMEM69, TMEM87A,
TNFRSF1B, TNFRSF21, TNIP2, TNNI3, TOE1, TOP1MT, TOP3B, TOR1A, TOR1B, TOR4A, TP53BP1, TP53BP2, TPH2, TPRA1, TPRG1L, TPTEP1, TRAF4, TRAPPC14, TRAPPC5, TRAPPC8, TRDMT1, TRIM37, TRIM59, TRIM59-IFT80, TRIP10,
TRIP13, TRIP4, TRIR, TRMO, TRMT112, TRMT2A, TRMT61B, TSC1, TSC22D4, TSEN34, TSEN54, TSG101, TSGA10, TSLIG3C, TSN, TSPAN10, TSPAN14, TSPAN9, TSR1, TSR3, TTBK2, TTC13, TTC28, TTC33, TTC36-AS1,
TTC39A, TTC4, TTC41P, TTC8, TTC9C, TTLL11, TUBA1B, TUBA1C, TUBB, TUBB2A, TUBB4B, TUBGCP3, TUBGCP6, TUFM, TVP23B, TWSG1, TWSG1-DT, TXLNA, TXN, TXNDC12, TXNDC5, TXNL4A, TXNRD1, TYK2, TYW2,
UAP1, UBA1, UBA52, UBA6, UBA6-DT, UBAC1, UBALD1, UBB, UBE2B, UBE2D2, UBE2D3, UBE2E1, UBE2H, UBE2I, UBE2L3, UBE2Q1, UBE2Z, UBE3A, UBE3B, UBE3C, UBE3D, UBFD1, UBL5, UBR3, UBXN2A,
UCHL5, UCKL1, UGCG, UGDH, UGDH-AS1, ULBP1, UNC5A, UNG, UNKL, UNKL-AS1, UQCRH, URB1, URB2, USP10, USP20, USP30, USP32, USP35, USP39, USPL1, UTP11, UTP15, UTP18, UTP25, VAC14,
VAMP4, VAMP8, VARS1, VARS2, VAV2, VCPIP1, VCPKMT, VDAC2, VEZT, VGF, VGLL4, VMAC, VPS11, VPS13B, VPS13B-DT, VPS18, VPS25, VPS26C, VPS28, VPS37A, VPS37B, VPS37D, VPS8, VPS9D1, VRK3,
VSIR, VTI1B, VTRNA1-1, VTRNA1-3, VWA1, VWA5A, WASF1, WASHC2C, WASHC2FP, WDFY2, WDR11, WDR11-DT, WDR27, WDR31, WDR43, WDR45, WDR47, WDR53, WDR59, WDR77, WDR82, WDR87, WEE1, WIPF2, WNT2B,
WRAP53, WRAP73, WTAP, WWOX, XKR4-AS1, XKR6, XNDC1N, XPO6, XPO7, XYLB, YAP1, YAP1-DT, YBX1, YIPF1, YPEL1, YTHDC1, YWHAG, YWHAH, Y_RNA, Z98752.4, Z99774.1, ZBED6, ZBTB12, ZBTB14, ZBTB37,
ZBTB40, ZBTB42, ZBTB49, ZBTB9, ZC3H10, ZC3H11A, ZC3H18, ZCCHC2, ZDHHC14, ZDHHC3, ZDHHC9, ZER1, ZFAND2A, ZFAND5, ZFAS1, ZFP62, ZFP91, ZFPL1, ZHX1, ZHX1-C8orf76, ZKSCAN2, ZKSCAN2-DT, ZMPSTE24, ZMYM1, ZMYM6,
ZNF140, ZNF174, ZNF181, ZNF239, ZNF276, ZNF280B, ZNF280D, ZNF3, ZNF318, ZNF335, ZNF341-AS1, ZNF354A, ZNF384, ZNF408, ZNF410, ZNF414, ZNF417, ZNF473, ZNF487, ZNF497, ZNF500, ZNF581, ZNF596, ZNF598, ZNF599,
ZNF615, ZNF628, ZNF629, ZNF646, ZNF652, ZNF668, ZNF677, ZNF689, ZNF696, ZNF703, ZNF76, ZNF775, ZNF780A, ZNF784, ZNF787, ZNF805, ZNF839, ZNF84, ZNF84-DT, ZNF865, ZNFX1, ZNRF2, ZNRF3, ZSCAN2, ZSCAN26,
ZSCAN31, ZSCAN32, ZSWIM9, ZYG11A, ZYX
